Organism: Mus musculus
Source: miEAA, miRWalk Pathways mature

microRNAs (20):
- mmu-miR-301b-3p
- mmu-miR-19b-3p
- mmu-miR-190a-5p
- mmu-let-7b-5p
- mmu-miR-124-3p
- mmu-miR-324-3p
- mmu-miR-340-5p
- mmu-miR-9-5p
- mmu-miR-15a-5p
- mmu-miR-541-5p
- mmu-miR-297a-5p
- mmu-miR-26a-5p
- mmu-miR-7b-5p
- mmu-miR-181a-5p
- mmu-miR-425-5p
- mmu-miR-136-5p
- mmu-miR-34b-5p
- mmu-miR-17-5p
- mmu-miR-24-3p
- mmu-miR-149-5p

microRNA set: P04380 Cortocotropin releasing factor receptor signaling pathway
